GO term: immune system process
Species: Homo sapiens
Database: Gene Ontology annotations
Description: Any process involved in the development or functioning of the immune system, an organismal system for calibrated responses to potential internal or invasive threats.
Identifier: GO:0002376
Parent terms: is a biological_process
Child terms with annotated genes: leukocyte homeostasis (66); somatic diversification of immune receptors (44); immune effector process (414); activation of immune response (372); myeloid cell homeostasis (90); B cell selection (1); antigen sampling in mucosal-associated lymphoid tissue (1); production of molecular mediator of immune response (43); tolerance induction (16); immune system development (97); immune response (1381); antigen processing and presentation (90); lymphocyte costimulation (35); T cell selection (48); leukocyte activation (506); leukocyte migration (205); immunological memory process (4)
Aspect: biological process
Further genes annotated only to more specific terms: 1875
Evidence codes: IBA biological aspect of ancestor; IEA electronic annotation; NAS non-traceable author statement

Genes annotated directly (16):
- PSMB2 (proteasome 20S subunit beta 2): involved in, NAS PMID:33019542
- PSMB10 (proteasome 20S subunit beta 10): involved in, NAS PMID:33019542
- PSMB4 (proteasome 20S subunit beta 4): involved in, NAS PMID:33019542
- PSMB8 (proteasome 20S subunit beta 8): involved in, NAS PMID:33019542
- PSMA5 (proteasome 20S subunit alpha 5): involved in, NAS PMID:33019542
- PSMB1 (proteasome 20S subunit beta 1): involved in, NAS PMID:33019542
- PSMA7 (proteasome 20S subunit alpha 7): involved in, NAS PMID:33019542
- ADSS2 (adenylosuccinate synthase 2): involved in, NAS PMID:15786719
- PSMA3 (proteasome 20S subunit alpha 3): involved in, NAS PMID:33019542
- PSMA2 (proteasome 20S subunit alpha 2): involved in, NAS PMID:33019542
- ADSS1 (adenylosuccinate synthase 1): involved in, NAS PMID:15786719
- PSMA6 (proteasome 20S subunit alpha 6): involved in, NAS PMID:33019542
- PSMA1 (proteasome 20S subunit alpha 1): involved in, NAS PMID:33019542
- PSMB9 (proteasome 20S subunit beta 9): involved in, NAS PMID:33019542
- PSMA4 (proteasome 20S subunit alpha 4): involved in, NAS PMID:33019542
- PSMB3 (proteasome 20S subunit beta 3): involved in, NAS PMID:33019542

Genes annotated directly: involved in, IBA (9):
- IRF1 (interferon regulatory factor 1)
- IRF2 (interferon regulatory factor 2)
- IRF3 (interferon regulatory factor 3)
- IRF4 (interferon regulatory factor 4)
- IRF5 (interferon regulatory factor 5)
- IRF6 (interferon regulatory factor 6)
- IRF7 (interferon regulatory factor 7)
- IRF8 (interferon regulatory factor 8)
- IRF9 (interferon regulatory factor 9)

Genes annotated directly: involved in, IEA (35):
IL18RAP TRAC CD79B XRCC6 ZBP1 SH2D1A KLRC2 LCP2 KLRC1 PTPRJ PRF1 PTX3 TCF7 ZNF683 DNAJA3 ZFPM1 CCL25 CD3D CARD11 TNFAIP3 IFNGR1 ADGRE2 TRA ADGRE5 JAML
CD80 CLEC4E CD160 IL16 CD28 TNFRSF11A JAK2 PYDC1 KMT2A EBI3

Complexes and other annotated entities (1):
- 20S immunoproteasome complex: involved in, NAS PMID:33019542
